Organism: Homo sapiens
Source: ChEA3 tissue library, cervix
Content: genes co-expressed with the factor in samples of this tissue

Co-expressed genes (300):
ZNF816, IL21R, SAXO2, AC007272.3, APOB, MT3, RP11-275F13.3, METTL21EP, PLEKHO1, PTMAP4, RPL13AP6, RP5-867C24.1, CEP164P1, ZNF117, RPS10P14, EIF3EP2, ZNF559-ZNF177, ZNF790, DRC7, OBI1, RP11-229A12.2, ATP1A2, RBP7, MYLK4, SCN7A,
RPS10P2, TMEM191C, FCGR1CP, RP11-330M2.4, PGAM1P5, AC093642.5, SGTB, RP11-296A18.5, ICA1, ADGRE1, RASSF4, GPR37L1, ZNF846, PIGBOS1, RP11-74C1.2, PTMAP2, TPH1, ZNF566, AC000095.12, RSPH10B, BAGE2, RP11-22C11.1, PARM1, SAMD3, S1PR2,
CTD-2510F5.6, HLA-DQB1, DDX25, XKR4, SCIMP, RP11-529H20.3, CRTAM, LRRK2, PTPN22, TRGV8, COX20P1, SLC28A2, AGAP7P, FAM107A, RPL31P61, RPL18AP16, TERF1, SNX20, RNASE1, PIPSL, AC092798.2, RP11-62E14.2, THUMPD2, TERF1P5, RNF175,
WNK3, ZNF728, ARHGEF26, RHBDL2, RP11-52B19.1, AL078584.1, OR2A25, PRSS3P3, ZNF486, DET1, NDUFV3, CYTL1, ZFP14, AP000568.2, RP1-34B20.4, RPSAP35, SERPINA15P, RBMY2BP, FAM166AP2, IGLV3-24, RPL17-C18orf32, NCKAP1L, FAM182B, OR5B10P, RPL17P25,
AP000343.1, RP11-506B6.7, RP11-177B4.1, RP11-757G14.3, UBBP2, RP3-406A7.3, CD33, RP1-313L4.4, RP11-10F11.2, CCDC162P, RPS17P13, C10orf143, RPS15P5, ANXA4, ASB15, HMGB1P29, ARPC3P2, RPS3AP35, AP000641.1, TERF1P1, CTD-2651B20.2, RPS23P3, RPL35AP19, RP11-310A13.2, NRBF2P1,
RP11-478B9.2, RP11-478H16.1, RP11-112N19.1, TERF1P3, UBE3AP2, RP11-297B17.2, CTD-2370N5.3, TERF1P4, AC093166.1, RPL21P133, AC007365.4, RP11-235D19.2, CHORDC2P, RP11-781E19.1, RP11-51L5.2, OR7E25P, RP11-288G3.3, RPL21P12, RP11-696L21.2, ZNF723, RP1-228H13.2, RPS3AP4, MERTK, TRAV27, HNRNPCP8,
RP13-383K5.4, RP11-7G12.1, RP11-701I24.1, SLC17A8, RPL35AP26, AC013429.4, UBA52P3, RPL7P12, NLRC4, RP11-147K6.1, FAM120A2P, RP11-32B5.1, RP11-366M4.1, RP11-543B16.1, RPL21P17, YWHAZP2, NDUFB5P1, RP11-80I15.1, HMGB2P1, RP11-69M1.3, RP11-142C4.5, RPL26P35, ZNF534, CROCCP3, CDC40,
APH1B, RPL10L, RHOXF2, TLX1, RPL5P5, RP11-864J10.2, RP11-333A23.2, GIMAP5, RPLP1P13, RP11-1109M24.13, CENPCP1, RGS9, LILRB4, RP11-591L14.1, SLC7A13, OR10Q2P, OR14K1, LSP1P3, OR5AC4P, OR5AK2, RP11-748L13.7, SIGLEC20P, TRAV28, USP9YP14, TRGVA,
RPS8P10, RPL13P2, RPL21P109, CCDC200, IGLC6, RPL7AP58, OR5AN2P, SNX29P1, AC129778.2, RPS6P16, RP11-395C3.1, AC006335.11, RP5-1107A17.2, HMGN2P6, ERCC4, C16orf95, NPM1P12, ODAD1, HSPD1P5, UBE3D, ZNF613, ZNF778, AC093107.7, RPL8P2, NPM1P21,
RP11-983G14.3, RPL9P28, RP11-264F23.1, GPR26, MTATP8P1, RPS15AP1, SPATA19, OR5H7P, NAALADL2, SPINK2, ADAM3A, TRIM63, ITIH5, RPL19P20, HRH2, RPS19P1, RPL37P23, DPPA3P3, PGM5P2, AC069154.4, RP11-311P8.2, GABRA1, OR1D3P, RPL4P3, APCDD1,
TSPAN10, RPL7P6, KCNN3, HTR1A, RP4-710L4.2, FCGR1A, TUBAP2, AC005752.10, ZNF91, SHE, FRRS1L, RPS10P28, RPL21P71, SCNN1G, AC016894.1, CA5B, AP1B1P1, LINC01347, RPL10AP3, RP11-507J18.1, ANKRD42, PLD5, RP11-685B14.1, FRG2B, RPL7AP11,
TRAV8-5, NANOGNB, RPL34P6, INSYN1, AC007969.5, RPL21P66, RP3-417G15.1, CTC-352P4.1, OR5BC1P, RP11-815I9.3, RP11-690D19.1, AF213884.1, RYR3, TTYH1, MKRN9P, ZNF321P, GALNT16, ACSL6, KRT18P59, SERTAD4BP, SLC2A4, FAM153B, PXMP4, OR5BB1P, RPL34P31

Transcription factor: ZNF44 (zinc finger protein 44)
